microRNA set: C8A
Species: Homo sapiens
Database: miEAA, miRTarBase mature

microRNAs (29):
hsa-miR-1-3p, hsa-miR-1238-3p, hsa-miR-127-5p, hsa-miR-1299, hsa-miR-181a-5p, hsa-miR-206, hsa-miR-3065-3p, hsa-miR-3074-5p, hsa-miR-3124-3p, hsa-miR-3127-3p, hsa-miR-335-5p, hsa-miR-338-3p, hsa-miR-4522, hsa-miR-4530, hsa-miR-4539, hsa-miR-4635, hsa-miR-4762-3p, hsa-miR-483-3p, hsa-miR-500b-3p, hsa-miR-514a-5p, hsa-miR-518c-5p, hsa-miR-6128, hsa-miR-613, hsa-miR-670-3p, hsa-miR-6756-3p,
hsa-miR-6871-3p, hsa-miR-7152-5p, hsa-miR-766-3p, hsa-miR-875-3p
